Organism: Rattus norvegicus
Source: Rat Genome Database disease ontology annotations
Evidence codes: ISO sequence orthology

Genes annotated directly (1):
- Lifr (LIF receptor subunit alpha): ISO from ClinVar PMID:14740318

Further genes annotated to more specific terms (2):
Il6st Cep290

Disease: Stuve-Wiedemann Syndrome
Identifier: DOID:9004577
Parent terms: is a hereditary multiple exostoses; is a syndrome; is a osteochondrodysplasia
Child terms with annotated genes: Stuve-Wiedemann Syndrome 2 (2); Stuve-Wiedemann Syndrome 1 (1)
